# BREAST CANCER, OVARIAN CANCER OR PROSTATE CANCER (PLEIOTROPY)

Organism: Homo sapiens
Source: Enrichr library GWAS Catalog 2025
Set type: genes mapped to variants associated with a trait
Resource: https://www.ebi.ac.uk/gwas

Genes (13):
ARHGEF5, BCL2L11, CCDC88C, DNAJC1, GATAD2A, HABP2, HSPB7, INCENP, JAZF1, STXBP4, TET2, TPCN2, ZBTB7B
